# embryonic lung development (GO:1990401)

Organism: Mus musculus
Source: miEAA, GO Annotations indirect mature

microRNAs (9):
- mmu-miR-329-3p
- mmu-miR-344d-3p
- mmu-miR-344e-3p
- mmu-miR-362-3p
- mmu-miR-369-3p
- mmu-miR-374b-5p
- mmu-miR-410-3p
- mmu-miR-466l-3p
- mmu-miR-875-3p
